Organism: Homo sapiens
Source: Gene Ontology annotations
Aspect: biological process
Evidence codes: IBA biological aspect of ancestor; IDA direct assay; IEA electronic annotation; IMP mutant phenotype; ISS sequence or structural similarity

Genes annotated directly (15):
- MAP4K4 (mitogen-activated protein kinase kinase kinase kinase 4): involved in, IDA PMID:14966141; IEA
- MDFIC2 (MyoD family inhibitor domain containing 2): involved in, IBA
- MDFI (MyoD family inhibitor): involved in, IBA
- IGF1R (insulin like growth factor 1 receptor): involved in, IDA PMID:12556535; IBA
- MAPK8IP3 (mitogen-activated protein kinase 8 interacting protein 3): involved in, ISS
- MAPK8IP2 (mitogen-activated protein kinase 8 interacting protein 2): involved in, IDA PMID:10490659; IEA
- EPHB1 (EPH receptor B1): involved in, IDA PMID:9430661
- MDFIC (MyoD family inhibitor domain containing): involved in, IDA PMID:12192039; IBA
- RAP2A (RAP2A, member of RAS oncogene family): involved in, IDA PMID:14966141
- F2RL1 (F2R like trypsin receptor 1): involved in, IDA PMID:16410250
- ULK4 (unc-51 like kinase 4): acts upstream of or within, IMP PMID:24284070
- MAPK8IP1 (mitogen-activated protein kinase 8 interacting protein 1): involved in, IEA; ISS
- COPS5 (COP9 signalosome subunit 5): involved in, IDA PMID:16410250
- DUSP19 (dual specificity phosphatase 19): involved in, IBA
- PHLPP1 (PH domain and leucine rich repeat protein phosphatase 1): involved in, IDA PMID:17386267

Genes annotated directly: involved in, IEA (5):
GRIK2 MINK1 SH3RF2 TNIK TRAF2

Shown not to apply (1):
- TGFBR3 (transforming growth factor beta receptor 3): involved in, ISS

Further genes annotated to more specific terms (118):
- AGER (advanced glycosylation end-product specific receptor)
- AIDA (axin interactor, dorsalization associated)
- AMBP (alpha-1-microglobulin/bikunin precursor)
- APP (amyloid beta precursor protein)
- AXIN1 (axin 1)
- BIRC7 (baculoviral IAP repeat containing 7)
- BIRC8 (baculoviral IAP repeat containing 8)
- CARD9 (caspase recruitment domain family member 9)
- CCDC88C (coiled-coil and HOOK domain protein 88C)
- CCL19 (C-C motif chemokine ligand 19)
- CCL21 (C-C motif chemokine ligand 21)
- CCN2 (cellular communication network factor 2)
- CCR7 (C-C motif chemokine receptor 7)
- CD27 (CD27 molecule)
- CRACR2A (calcium release activated channel regulator 2A)
- CRK (CRK proto-oncogene, adaptor protein)
- CYLD (CYLD lysine 63 deubiquitinase)
- DAB2IP (DAB2 interacting protein)
- DACT1 (dishevelled binding antagonist of beta catenin 1)
- DKK1 (dickkopf Wnt signaling pathway inhibitor 1)
- DNAJA1 (DnaJ heat shock protein family (Hsp40) member A1)
- DUSP10 (dual specificity phosphatase 10)
- DUSP22 (dual specificity phosphatase 22)
- DUSP3 (dual specificity phosphatase 3)
- DVL2 (dishevelled segment polarity protein 2)
- DVL3 (dishevelled segment polarity protein 3)
- EDA2R (ectodysplasin A2 receptor)
- EDAR (ectodysplasin A receptor)
- EDN1 (endothelin 1)
- EPHA4 (EPH receptor A4)
- ERBB2 (erb-b2 receptor tyrosine kinase 2)
- ERBB3 (erb-b2 receptor tyrosine kinase 3)
- ERN1 (endoplasmic reticulum to nucleus signaling 1)
- ERN2 (endoplasmic reticulum to nucleus signaling 2)
- FCGR2B (Fc gamma receptor IIb)
- FGF19 (fibroblast growth factor 19)
- FKTN (fukutin)
- FLT4 (fms related receptor tyrosine kinase 4)
- FZD10 (frizzled class receptor 10)
- FZD7 (frizzled class receptor 7)
- GADD45A (growth arrest and DNA damage inducible alpha)
- GADD45B (growth arrest and DNA damage inducible beta)
- GADD45G (growth arrest and DNA damage inducible gamma)
- GPS2 (G protein pathway suppressor 2)
- GSTP1 (glutathione S-transferase pi 1)
- HDAC3 (histone deacetylase 3)
- HIPK2 (homeodomain interacting protein kinase 2)
- HIPK3 (homeodomain interacting protein kinase 3)
- HMGB1 (high mobility group box 1)
- HRAS (HRas proto-oncogene, GTPase)
- IL1B (interleukin 1 beta)
- ITCH (itchy E3 ubiquitin protein ligase)
- KLHL31 (kelch like family member 31)
- LTBR (lymphotoxin beta receptor)
- MAP3K10 (mitogen-activated protein kinase kinase kinase 10)
- MAP3K11 (mitogen-activated protein kinase kinase kinase 11)
- MAP3K5 (mitogen-activated protein kinase kinase kinase 5)
- MAP4K2 (mitogen-activated protein kinase kinase kinase kinase 2)
- MAPKBP1 (mitogen-activated protein kinase binding protein 1)
- MARVELD3 (MARVEL domain containing 3)
- MBIP (MAP3K12 binding inhibitory protein 1)
- MECOM (MDS1 and EVI1 complex locus)
- MEN1 (menin 1)
- MFHAS1 (multifunctional ROCO family signaling regulator 1)
- MIR92A1 (microRNA 92a-1)
- MTURN (maturin, neural progenitor differentiation regulator homolog)
- MYOC (myocilin)
- NAIP (NLR family apoptosis inhibitory protein)
- NCOR1 (nuclear receptor corepressor 1)
- NOD2 (nucleotide binding oligomerization domain containing 2)
- NPPA (natriuretic peptide A)
- NR2C2 (nuclear receptor subfamily 2 group C member 2)
- NRK (Nik related kinase)
- PDCD4 (programmed cell death 4)
- PER1 (period circadian regulator 1)
- PINK1 (PTEN induced kinase 1)
- PJA2 (praja ring finger ubiquitin ligase 2)
- PLCB1 (phospholipase C beta 1)
- PRKN (parkin RBR E3 ubiquitin protein ligase)
- PRMT1 (protein arginine methyltransferase 1)
- PTK2B (protein tyrosine kinase 2 beta)
- PTPN1 (protein tyrosine phosphatase non-receptor type 1)
- PTPN22 (protein tyrosine phosphatase non-receptor type 22)
- PYCARD (PYD and CARD domain containing)
- RASSF2 (Ras association domain family member 2)
- RGS2 (regulator of G protein signaling 2)
- RIPK1 (receptor interacting serine/threonine kinase 1)
- RNF13 (ring finger protein 13)
- SDCBP (syndecan binding protein)
- SEMA3A (semaphorin 3A)
- SERPINF2 (serpin family F member 2)
- SH3RF1 (SH3 domain containing ring finger 1)
- SH3RF3 (SH3 domain containing ring finger 3)
- SIRPA (signal regulatory protein alpha)
- SLAMF1 (signaling lymphocytic activation molecule family member 1)
- TAOK1 (TAO kinase 1)
- TAOK2 (TAO kinase 2)
- TAOK3 (TAO kinase 3)
- TIRAP (TIR domain containing adaptor protein)
- TLR3 (toll like receptor 3)
- TLR9 (toll like receptor 9)
- TNF (tumor necrosis factor)
- TNFRSF11A (TNF receptor superfamily member 11a)
- TNFRSF19 (TNF receptor superfamily member 19)
- TPD52L1 (TPD52 like 1)
- TRAF4 (TNF receptor associated factor 4)
- TRAF6 (TNF receptor associated factor 6)
- TRIB1 (tribbles pseudokinase 1)
- TRPV4 (transient receptor potential cation channel subfamily V member 4)
- UNC5CL (unc-5 family C-terminal like)
- WNT16 (Wnt family member 16)
- WNT5A (Wnt family member 5A)
- WNT7A (Wnt family member 7A)
- WNT7B (Wnt family member 7B)
- XIAP (X-linked inhibitor of apoptosis)
- ZMYND11 (zinc finger MYND-type containing 11)
- ZNF622 (zinc finger protein 622)
- ZNF675 (zinc finger protein 675)

GO term: regulation of JNK cascade
Any process that modulates the frequency, rate or extent of signal transduction mediated by the JNK cascade.
Identifier: GO:0046328
Parent terms: is a regulation of MAPK cascade
Regulates: regulates JNK cascade
Child terms with annotated genes: negative regulation of JNK cascade (36); positive regulation of JNK cascade (95)
